Organism: Caenorhabditis elegans
Source: Alliance of Genome Resources disease annotations
Evidence codes: IEA electronic annotation

Associated genes (1):
- ctnb-1 (Beta-catenin-like protein 1 N-terminal domain-containing protein): implicated via orthology, IEA based on CTNNBL1 (Hsa)

Disease: immunodeficiency 99
A combined T cell and B cell immunodeficiency that is characterized by the onset of recurrent sinopulmonary infections in early childhood and that has material basis in homozygous mutation in the CTNNBL1 gene on chromosome 20q11.
Identifier: DOID:0061069
Synonyms: IMD99; immunodeficiency 99 with hypogammaglobulinemia and autoimmune cytopenias
Parent terms: is a autosomal recessive disease; is a combined T cell and B cell immunodeficiency
